Organism: Homo sapiens
Source: singleCellBase
Tissue: Ovary

Markers, PMID 31320652 (2):
IGKC, JCHAIN

Markers, PMID 32572264 (3):
CD19, CD79A, CD79B

Cell type: B cells, Ovary
Papers: Single-cell reconstruction of follicular remodeling in the Human adult ovary | A single-cell landscape of high-grade serous ovarian cancer
